abnormal ciliated cell
Xenopus tropicalis, Xenbase phenotype annotations

Abnormality of ciliated cell.

Identifier: XPO:0100715
Synonyms: abnormality of ciliated cell

Genes whose perturbation gives this phenotype (1):
- cfap45 (cilia and flagella associated protein 45): morpholino injection PMID:37172641
